Phenotype: actin cables present in decreased numbers
Species: Schizosaccharomyces pombe
Database: PomBase single-locus phenotype annotations
Description: A physical cellular phenotype observed in the vegetative growth phase of the life cycle in which cells contain fewer actin cables than normal.
Identifier: FYPO:0006215
Synonyms: actin cables present in decreased numbers during vegetative growth; actin cables present in reduced numbers; fewer actin cables present; formin-nucleated actin cables present in decreased numbers
Parent terms: is a abnormal subcellular component during vegetative growth
Child terms with annotated genes: actin cables present in decreased numbers during cytokinesis (1)

Genes whose perturbation gives this phenotype (1):
- acp2 (F-actin-capping protein beta subunit acp2): acp2delta (deletion, microscopy) PMID:15743909

Further genes annotated to more specific terms (1):
gef1
